microRNA set: intracellular mRNA localization
Species: Mus musculus
Database: miEAA, miRPathDB GO Biological process mature

microRNAs (1):
- mmu-miR-16-5p
